# GO0004367 glycerol 3 phosphate dehydrogenase nadposi activity

Organism: Rattus norvegicus
Source: miEAA, miRWalk GO mature

microRNAs (1):
rno-miR-214-3p
